Transcription factor: ZNF227 (zinc finger protein 227)
Species: Homo sapiens
Database: ChEA3 tissue library, all tissues
Content: genes co-expressed with the factor in samples of this tissue

Co-expressed genes (300):
ABHD17AP6, EXOC8, SNAI3, CLIP4, COX5BP6, HSD17B1, AMD1, MGAT2, TPGS1, NSUN5, FAM117A, SLC75A1, THNSL1, TIGD7, C21orf91, PRPF31, BTF3P8, LZTFL1, PSMA2P2, RP11-286H14.4, TMED1, TXNRD2, IFI44, RPS2P48, TRBJ2-4,
GPR174, TDG, PROM1, FCF1P2, PIGY, RP5-1057J7.1, CCT6B, API5, ZNF235, AC008914.1, FBXL15, MRAP, RPS2, NKRF, RP11-137J7.3, FAM91A1, ACOT1, GOLGA8J, VWA8, RP11-307I14.2, IRS4, ZNF177, KLHL15, RP11-381O7.3, DAPK1,
PRKG2, RP11-438L7.3, NCBP2AS2, KLHL20, RPSAP3, ATP11C, SCAF11, ABHD17AP3, CD164, RP11-390G14.1, URB1, ZNF711, RP11-119F7.3, ZNF570, RESF1, IPO8, SLC71A2, NME2P1, PTTG3P, ABTB3, RP6-24A23.6, TLL2, ZNF207, DDX10, PABPC1P4,
XKR9, ST13P19, RP11-324J13.1, AGGF1P1, NPM1P12, STAG3L1, PPP4R2, BACH1, MRPS2, RP11-366M4.17, ZNG1B, TMIGD2, GTF2IRD1P1, RPS3AP44, RP11-388B24.4, SCAMP2, RP1-152L7.8, SACM1L, ANGPT1, NPM1P26, ZNF107, RPL29P19, HOXB1, RPS20P21, AMY1A,
CGGBP1, ZNF74, RP11-654E17.2, BTF3P9, RP3-468K18.6, SMG9, ZSCAN25, PLEKHM3, ZNF75D, KLHL4, PGBD4P1, AC010468.1, RP11-120B7.1, CPSF4, AC037459.4, MMGT1, CAPS2, IFT74, ABRAXAS2, TUT4, RPL13AP2, SMARCA5, FANCD2OS, TMCO1, PYURF,
RPSAP9, RP11-192C21.1, FIGNL1, TXNL1, TADA1, TICRR, GCNT2, CASP16P, PABPC3, AC073264.10, NACAP8, ST13P15, AL356053.1, ZNF747, ANKRD20A4P, RP11-592N21.1, USP25, ACTBP8, RPS2P28, RPSAP12, RPL15P3, NPM1P34, WRNIP1, RIF1, AC022210.2,
SLC35A3, GSTZ1, RPSAP74, APEX1, RPS3AP5, ANKRD30BL, AMY1B, MBNL1, ZNF146, RPSAP54, ATG2B, CTC-459F4.6, TAF4, PPP1R35, RSF1, NAP1L1, RP11-6B6.3, NFRKB, RP5-891H21.5, GGT8P, RP11-118H4.1, SMIM19, PCBD2, RP11-266K4.1, EIF2D,
ZNF835, SUPT20H, NRF1, RPS3AP25, TBCK, LARS1, MYCT1, RPS3AP47, DCAF13P3, LUZP6, ZMYND12, DPH5, RP11-122G18.7, ADD1, HYLS1, KIF18A, XRCC2, RP11-364L4.1, CEP57L1, ESD, CTD-2576F9.1, ZNF500, TIGD1, LYL1, AC010733.5,
UBA2, IMPACT, POLR2J3, PMPCB, RP11-16L9.1, RP11-796G6.1, RP11-355K23B.1, LSM12P1, TPGS2, MTAP, NQO2, TPRXL, RCN2, BEND4, SLC39A4, AC112497.1, ZNF341, RPSAP49, RPL21P120, RPL14P3, DDX3X, PSMG1, ZNF8-ERVK3-1, UBE2HP1, CEPT1,
NPM1P37, ZNG1A, RIOK1, SARNP, RPL26P35, TVP23CP1, RPL17P3, ZNF155, ERI2, PLEKHG1, RPL7AP38, PTBP2, ZC3H14, DDIAS, RPE, HENMT1, ZNF507, NIPBL, F8A2, TXLNG, UIMC1, NPM1P6, GAS2L3, TRIM73, RPL7AP30,
ESCO2, SLC6A16, TBC1D23, RPL13AP23, TASOR2, RPSAP29, SETDB2, OARD1, FBXO22, ZNF22, RPS10P14, RP11-254A17.1, RPL7P1, AC104306.1, COX4I1P2, DYNC2H1, CIAPIN1P, RP11-673D15.7, IGSF5, GNL3LP1, ZNF124, NLRP9, HNRNPA1L3, BMS1P1, AP5Z1,
ZNF850, CTC-451P13.1, ACTL6A, PCDH18, GTF2F2, BAG5, UBE3D, THUMPD2, ZNF449, TASOR, TSN, HSPA14, CTD-3105H18.18, RFC3, ZFAND6, RPL5P3, UBR1, RBMX, RPS3AP26, AC073657.1, RP11-452G18.2, HNRNPA1P8, MOB4, SKA2P1, XRCC5
